myofibrillar myopathy 7
Caenorhabditis elegans, Alliance of Genome Resources disease annotations

A myofibrillar myopathy that has material basis in homozygous mutation in the KY gene on chromosome 3q22.

Identifier: DOID:0080098
Synonyms: KY-RELATED CONDITION; MFM7
Parent terms: is a autosomal recessive disease; is a myofibrillar myopathy; is a Muscle Hypertonia
Evidence codes: IEA electronic annotation

Associated genes (1):
- ltd-1 (Lim and transglutaminase domain protein ltd-1): implicated via orthology, IEA based on KY (Hsa)
